Organism: Homo sapiens
Source: Harmonizome dataset InterPro Predicted Protein Domain Annotations
Set type: protein domain
Association: protein-protein domain associations by sequence similarity to domain signatures
Measurement: association by computational motif search

Genes (56):
- AR (androgen receptor)
- ESR1 (estrogen receptor 1)
- ESR2 (estrogen receptor 2)
- ESRRA (estrogen related receptor alpha)
- ESRRB (estrogen related receptor beta)
- ESRRG (estrogen related receptor gamma)
- GATA1 (GATA binding protein 1)
- GATA2 (GATA binding protein 2)
- GATA3 (GATA binding protein 3)
- GATA4 (GATA binding protein 4)
- GATA5 (GATA binding protein 5)
- GATA6 (GATA binding protein 6)
- GATAD1 (GATA zinc finger domain containing 1)
- GATAD2A (GATA zinc finger domain containing 2A)
- GATAD2B (GATA zinc finger domain containing 2B)
- HNF4A (hepatocyte nuclear factor 4 alpha)
- HNF4G (hepatocyte nuclear factor 4 gamma)
- NR1D1 (nuclear receptor subfamily 1 group D member 1)
- NR1D2 (nuclear receptor subfamily 1 group D member 2)
- NR1H2 (nuclear receptor subfamily 1 group H member 2)
- NR1H3 (nuclear receptor subfamily 1 group H member 3)
- NR1H4 (nuclear receptor subfamily 1 group H member 4)
- NR1I2 (nuclear receptor subfamily 1 group I member 2)
- NR1I3 (nuclear receptor subfamily 1 group I member 3)
- NR2C1 (nuclear receptor subfamily 2 group C member 1)
- NR2C2 (nuclear receptor subfamily 2 group C member 2)
- NR2E1 (nuclear receptor subfamily 2 group E member 1)
- NR2E3 (nuclear receptor subfamily 2 group E member 3)
- NR2F1 (nuclear receptor subfamily 2 group F member 1)
- NR2F2 (nuclear receptor subfamily 2 group F member 2)
- NR2F6 (nuclear receptor subfamily 2 group F member 6)
- NR3C1 (nuclear receptor subfamily 3 group C member 1)
- NR3C2 (nuclear receptor subfamily 3 group C member 2)
- NR4A1 (nuclear receptor subfamily 4 group A member 1)
- NR4A2 (nuclear receptor subfamily 4 group A member 2)
- NR4A3 (nuclear receptor subfamily 4 group A member 3)
- NR5A1 (nuclear receptor subfamily 5 group A member 1)
- NR5A2 (nuclear receptor subfamily 5 group A member 2)
- NR6A1 (nuclear receptor subfamily 6 group A member 1)
- PGR (progesterone receptor)
- PPARA (peroxisome proliferator activated receptor alpha)
- PPARD (peroxisome proliferator activated receptor delta)
- PPARG (peroxisome proliferator activated receptor gamma)
- RARA (retinoic acid receptor alpha)
- RARB (retinoic acid receptor beta)
- RARG (retinoic acid receptor gamma)
- RORA (RAR related orphan receptor A)
- RORC (RAR related orphan receptor C)
- RXRA (retinoid X receptor alpha)
- RXRB (retinoid X receptor beta)
- RXRG (retinoid X receptor gamma)
- THRA (thyroid hormone receptor alpha)
- THRB (thyroid hormone receptor beta)
- TRPS1 (transcriptional repressor GATA binding 1)
- VDR (vitamin D receptor)
- ZGLP1 (zinc finger GATA like protein 1)

Set: Zinc finger, NHR/GATA-type
Link: https://www.ebi.ac.uk/interpro/entry/IPR013088
